Organism: Homo sapiens
Source: DisGeNET, curated associations
Class: Disease or Syndrome

Associated genes (4):
- TSPO (translocator protein): score 0.31; CTD; 1 papers
- MAOA (monoamine oxidase A): score 0.30; CTD; 1 papers
- NOS1 (nitric oxide synthase 1): score 0.30; CTD; 1 papers
- ABCB4 (ATP binding cassette subfamily B member 4): score 0.30; CTD; 1 papers

Disease: Chronic Liver Failure
UMLS: C2936476
